Organism: Homo sapiens
Source: GenCC gene-disease validity submissions

Genes (2):
- HPSE2 (heparanase 2 (inactive)): supportive (autosomal recessive, Orphanet) PMID:23967498
- LRIG2 (leucine rich repeats and immunoglobulin like domains 2): supportive (autosomal recessive, Orphanet) PMID:23313374 PMID:23967498

Disease: Ochoa syndrome
Identifier: MONDO:0000463
